# isopentenyl diphosphate biosynthetic process, mevalonate pathway

Organism: Candida parapsilosis CDC317
Source: Gene Ontology annotations
Aspect: biological process
Evidence codes: IEA electronic annotation

The chemical reactions and pathways resulting in the formation of isopentenyl diphosphate, via the intermediate mevalonate. This pathway converts acetate, in the form of acetyl-CoA, to isopentenyl diphosphate (IPP), the fundamental unit in isoprenoid biosynthesis, through a series of mevalonate intermediates.

Genes annotated directly (2):
- HMG1 (hydroxymethylglutaryl-CoA reductase (NADPH)): acts upstream of or within, IEA
- MVD (diphosphomevalonate decarboxylase): acts upstream of or within, IEA

Identifier: GO:0019287
Synonyms: Ac-MVA pathway; acetate-mevalonate pathway; isopentenyl diphosphate anabolism, mevalonate pathway; isopentenyl diphosphate biosynthetic process via mevalonate; isopentenyl diphosphate formation, mevalonate pathway; isopentenyl diphosphate synthesis, mevalonate pathway
Parent terms: is a acetyl-CoA metabolic process; is a isopentenyl diphosphate biosynthetic process
